Cell type: Oligodendrocyte, Brain
Species: Homo sapiens
Database: CellMarker 2.0
Cell Ontology: CL:0000128
Papers: Differentiation block of oligodendroglial progenitor cells as a cause for remyelination failure in chronic multiple sclerosis. Brain : a journal of neurology 2008 (PMID 18515322) | A survey of human brain transcriptome diversity at the single cell level. Proceedings of the National Academy of Sciences of the United States of America 2015 (PMID 26060301) | Oligodendroglial markers in the cuprizone model of CNS de- and remyelination. Histology and histopathology 2015 (PMID 26110560) | Intra-amniotic LPS causes acute neuroinflammation in preterm rhesus macaques. Journal of neuroinflammation 2016 (PMID 27596440) | Single-cell RNA-seq supports a developmental hierarchy in human oligodendroglioma. Nature 2016 (PMID 27806376) | A core transcriptional signature of human microglia: Derivation and utility in describing region-dependent alterations associated with Alzheimer's disease. Glia 2019 (PMID 30758077) | Transcriptional profiling of human microglia reveals grey-white matter heterogeneity and multiple sclerosis-associated changes. Nature communications 2019 (PMID 30867424) | Single-cell transcriptomic analysis of Alzheimer's disease. Nature 2019 (PMID 31042697)
Tissue: Brain
Condition: normal

Marker genes (184):
- PDGFRα: experiment (PMID 31958186)
- ADAMTS4: single-cell sequencing (PMID 26060301)
- MAP2: single-cell sequencing (PMID 27806376)
- TUBB3: single-cell sequencing (PMID 27806376)
- TMEM120: experiment (PMID 32070434)
- NPPA: single-cell sequencing (PMID 27806376)
- MICAL1: single-cell sequencing (PMID 27806376)
- OMG: single-cell sequencing (PMID 27806376)
- TUBB: single-cell sequencing (PMID 27806376)
- LRRN1: single-cell sequencing (PMID 27806376)
- FABP7: single-cell sequencing (PMID 27806376)
- CRB1: single-cell sequencing (PMID 27806376)
- VIPR2: single-cell sequencing (PMID 27806376)
- LIMA1: single-cell sequencing (PMID 27806376)
- EIF3E: single-cell sequencing (PMID 27806376)
- SOX8: single-cell sequencing (PMID 27806376)
- NKX2-2: experiment (PMID 32504082)
- SNX1: single-cell sequencing (PMID 27806376)
- CNP: experiment (PMID 32504082)
- RPSA2: single-cell sequencing (PMID 27806376)
- RAB2A: single-cell sequencing (PMID 27806376)
- NPM1: single-cell sequencing (PMID 27806376)
- CDK18: single-cell sequencing (PMID 26060301)
- DHCR24: single-cell sequencing (PMID 27806376)
- AFAP1L2: single-cell sequencing (PMID 27806376)
- BCAS1: experiment (PMID 34376242)
- GRM3 (glutamate metabotropic receptor 3): single-cell sequencing (PMID 26060301)
- HIP1 (huntingtin interacting protein 1): single-cell sequencing (PMID 27806376)
- LINC03124: single-cell sequencing (PMID 27806376)
- PLPPR1: reported as LPPR1; single-cell sequencing (PMID 27806376)
- SLC1A1: single-cell sequencing (PMID 27806376)
- AMOTL2: single-cell sequencing (PMID 27806376)
- QKI-5: experiment (PMID 34459315)
- ATCAY (ATCAY kinesin light chain interacting caytaxin): single-cell sequencing (PMID 27806376)
- PLEKHB1 (pleckstrin homology domain containing B1): single-cell sequencing (PMID 26060301)
- TUBB4A: single-cell sequencing (PMID 27806376)
- IFITM10: single-cell sequencing (PMID 27806376)
- NME2 (NME/NM23 nucleoside diphosphate kinase 2): single-cell sequencing (PMID 27806376)
- CSPG4/NG2: experiment (PMID 31958186)
- CSPG4: experiment (PMID 32504082)
- OPALIN: single-cell sequencing (PMID 26060301)
- APC: experiment (PMID 32783945)
- CLDN11: experiment (PMID 34019156, 34376242, 35301426); single-cell sequencing (PMID 26060301)
- SCD: single-cell sequencing (PMID 27806376)
- KCNIP3: single-cell sequencing (PMID 27806376)
- ARL4A: single-cell sequencing (PMID 27806376)
- MTSS1: single-cell sequencing (PMID 27806376)
- GRIA2: single-cell sequencing (PMID 27806376)
- TNK2: single-cell sequencing (PMID 27806376)
- ZDHHC9 (zDHHC palmitoyltransferase 9): single-cell sequencing (PMID 27806376)
- DLL1: single-cell sequencing (PMID 27806376)
- PDGFRA: experiment (PMID 35301426)
- FA2H: experiment (PMID 34376242); single-cell sequencing (PMID 26060301, 27806376)
- SHD: single-cell sequencing (PMID 27806376)
- GJB1: single-cell sequencing (PMID 26060301)
- ACTG1: single-cell sequencing (PMID 27806376)
- TCF12: single-cell sequencing (PMID 27806376)
- EVI2A (ecotropic viral integration site 2A): experiment (PMID 34376242)
- FAU: single-cell sequencing (PMID 27806376)
- GPR37L1: single-cell sequencing (PMID 27806376)
- RPL31: single-cell sequencing (PMID 27806376)
- NEU4: single-cell sequencing (PMID 27806376)
- DAAM2: single-cell sequencing (PMID 26060301)
- EEF2: single-cell sequencing (PMID 27806376)
- SHC4: single-cell sequencing (PMID 26060301)
- RTN4: reported as NOGO; experiment (PMID 18515322)
- EBP: single-cell sequencing (PMID 27806376)
- FDPS (farnesyl diphosphate synthase): single-cell sequencing (PMID 27806376)
- ENPP6 (ectonucleotide pyrophosphatase/phosphodiesterase 6): experiment (PMID 34376242)
- THY1: single-cell sequencing (PMID 27806376)
- RPS2: single-cell sequencing (PMID 27806376)
- CDHR1: single-cell sequencing (PMID 27806376)
- TMSB4X: single-cell sequencing (PMID 27806376)
- ZNF488: review (PMID 33510160)
- ACAT2: single-cell sequencing (PMID 27806376)
- GAP43: single-cell sequencing (PMID 27806376)
- GSN: single-cell sequencing (PMID 26060301)
- COX7C: single-cell sequencing (PMID 27806376)
- RGR: single-cell sequencing (PMID 27806376)
- NACA: single-cell sequencing (PMID 27806376)
- NME1: single-cell sequencing (PMID 27806376)
- SNX22: single-cell sequencing (PMID 27806376)
- GPR17 (G protein-coupled receptor 17): experiment (PMID 34376242); single-cell sequencing (PMID 27806376)
- SEC14L5: single-cell sequencing (PMID 26060301)
- APOD: single-cell sequencing (PMID 27806376)
- PHACTR3: single-cell sequencing (PMID 27806376)
- TMSB10: single-cell sequencing (PMID 27806376)
- RPS17: reported as RPS17L; single-cell sequencing (PMID 27806376)
- PID1: single-cell sequencing (PMID 27806376)
- LGI3: single-cell sequencing (PMID 26060301)
- LIMS2: single-cell sequencing (PMID 27806376)
- LPAR1: single-cell sequencing (PMID 26060301)
- ANGPTL2: single-cell sequencing (PMID 27806376)
- FXYD6: single-cell sequencing (PMID 27806376)
- ZEB2: single-cell sequencing (PMID 27806376)
- TMEFF2: single-cell sequencing (PMID 27806376)
- RPL13A (ribosomal protein L13a): single-cell sequencing (PMID 27806376)
- CDH13: single-cell sequencing (PMID 27806376)
- ERMN (ermin): single-cell sequencing (PMID 26060301)
- LHFPL3: single-cell sequencing (PMID 27806376)
- EPN2: single-cell sequencing (PMID 27806376)
- PDGFA: experiment (PMID 32504082)
- OPCML: single-cell sequencing (PMID 27806376)
- BIN1: single-cell sequencing (PMID 27806376)
- MEST: single-cell sequencing (PMID 27806376)
- SGK1: single-cell sequencing (PMID 27806376)
- FERMT1: single-cell sequencing (PMID 27806376)
- GALNT6: experiment (PMID 34376242)
- SOX6: experiment (PMID 35301426)
- LMF1: single-cell sequencing (PMID 27806376)
- TRAF4: single-cell sequencing (PMID 27806376)
- GRIK2 (glutamate ionotropic receptor kainate type subunit 2): single-cell sequencing (PMID 27806376)
- ASPA: single-cell sequencing (PMID 26060301)
- SERINC5: single-cell sequencing (PMID 27806376)
- MYT1: single-cell sequencing (PMID 27806376)
- PCDH9: experiment (PMID 35301426)
- PGRMC1: single-cell sequencing (PMID 27806376)
- RPS23: single-cell sequencing (PMID 27806376)
- TNR (tenascin R): experiment (PMID 33008897)
- DSCAM: experiment (PMID 35301426)
- SGSM3: reported as MAP; experiment (PMID 34952986)
- KLRC2 (killer cell lectin like receptor C2): single-cell sequencing (PMID 27806376)
- RFFL: experiment (PMID 34376242)
- GRIA4: single-cell sequencing (PMID 27806376)
- SOX10: experiment (PMID 32504082)
- NXPH1: single-cell sequencing (PMID 27806376)
- MARCKSL1: single-cell sequencing (PMID 27806376)
- MAL: experiment (PMID 34376242); single-cell sequencing (PMID 26060301)
- PLP1: experiment (PMID 31768052, 31958186, 32341540, 34019156, 34376242, 34594037, 34952986, 35301426); single-cell sequencing (PMID 26060301)
- MBP: experiment (PMID 31042697, 31768052, 31958186, 32070434, 32341540, 33432193, 34019156, 34376242, 34459315, 35301426); review (PMID 32976581, 35236372); single-cell sequencing (PMID 26060301)
- PPP1R14A: experiment (PMID 34376242); single-cell sequencing (PMID 26060301)
- TAGLN3: single-cell sequencing (PMID 27806376)
- TMEM97: single-cell sequencing (PMID 27806376)
- LDHB: single-cell sequencing (PMID 27806376)
- MAG: experiment (PMID 30867424, 31693905, 32341540, 33008897, 33510160, 34376242, 35301426); single-cell sequencing (PMID 26060301)
- UGT8: single-cell sequencing (PMID 26060301, 27806376)
- FGFBP3 (fibroblast growth factor binding protein 3): single-cell sequencing (PMID 27806376)
- PLEKHH1: experiment (PMID 34376242)
- ASIC1: single-cell sequencing (PMID 27806376)
- PHLDB1: single-cell sequencing (PMID 27806376)
- PHLDA1: single-cell sequencing (PMID 27806376)
- CXADR: single-cell sequencing (PMID 27806376)
- DHCR7: single-cell sequencing (PMID 27806376)
- SHISA4 (shisa family member 4): single-cell sequencing (PMID 27806376)
- PRKCQ: experiment (PMID 34376242)
- VCAN (versican): reported as CSPG2; experiment (PMID 32783945, 35301426)
- KCNH8: single-cell sequencing (PMID 26060301)
- ZCCHC24: single-cell sequencing (PMID 27806376)
- RTKN: single-cell sequencing (PMID 27806376)
- HIPK2: single-cell sequencing (PMID 27806376)
- WSCD1 (WSC domain sialate O sulfotransferase 1): single-cell sequencing (PMID 27806376)
- QKI: experiment (PMID 35301426)
- MOBP: experiment (PMID 31768052, 32070434, 32341540, 34281603, 34376242); single-cell sequencing (PMID 26060301)
- GPR62: experiment (PMID 34376242)
- RACK1: reported as GNB2L1; single-cell sequencing (PMID 27806376)
- ERBB3: experiment (PMID 34376242)
- MAP6D1: single-cell sequencing (PMID 26060301)
- EIF3L: single-cell sequencing (PMID 27806376)
- MAML2: single-cell sequencing (PMID 27806376)
- RAB33A: single-cell sequencing (PMID 27806376)
- DLL3: single-cell sequencing (PMID 27806376)
- CNTNAP2: experiment (PMID 35301426)
- P2RX7 (purinergic receptor P2X 7): single-cell sequencing (PMID 27806376)
- OLIG1: experiment (PMID 34061592)
- KLK6: single-cell sequencing (PMID 26060301)
- MIF: single-cell sequencing (PMID 27806376)
- EEF1B2: single-cell sequencing (PMID 27806376)
- GPR37: single-cell sequencing (PMID 26060301)
- UQCRB: single-cell sequencing (PMID 27806376)
- RGMB (repulsive guidance molecule BMP co-receptor b): single-cell sequencing (PMID 27806376)
- TM7SF2: single-cell sequencing (PMID 27806376)
- SIRT2: single-cell sequencing (PMID 27806376)
- PCDH15: experiment (PMID 35301426)
- Olig2-C: experiment (PMID 34459315)
- SGK2: experiment (PMID 34376242)
- SNHG29 (small nucleolar RNA host gene 29): reported as C17orf76-AS1; single-cell sequencing (PMID 27806376)
- MOG (myelin oligodendrocyte glycoprotein): experiment (PMID 30867424, 31693905, 32341540, 33008897, 33230203, 33432193, 33510160, 34376242, 35016005, 35301426); review (PMID 30758077)
- NAP1L1: single-cell sequencing (PMID 27806376)
- DPYD: single-cell sequencing (PMID 26060301)
- ATP5F1E: reported as ATP5E; single-cell sequencing (PMID 27806376)
- PTGDS: experiment (PMID 31958186)
- OLIG2: experiment (PMID 32504082, 34061592)
- MAP1A: single-cell sequencing (PMID 27806376)
- POLR2F: single-cell sequencing (PMID 27806376)
